# Charcot-Marie-Tooth disease type 4F

Organism: Homo sapiens
Source: Orphanet rare diseases and associated genes

A form of severe, demyelinating Charcot-Marie-Tooth disease type 4 characterized by the childhood onset of a slowly-progressing typical CMT phenotype (i.e. distal muscle weakness and atrophy, as well as pes cavus) that presents severe sensory loss (frequently with sensory ataxia), moderately to severely reduced motor nerve conduction velocities and almost invariable absence of sensory nerve action potentials, and delayed motor milestones.

Associated genes (1):
- PRX (periaxin): disease-causing germline mutation(s), PMID:20301641

Identifier: ORPHA:99952
Parent terms: is a Charcot-Marie-Tooth disease type 4
